Organism: Bos taurus
Source: Gene Ontology annotations
Aspect: molecular function
Evidence codes: IBA biological aspect of ancestor; IEA electronic annotation

Genes annotated directly (3):
- NMRK1: enables, IEA; IBA
- NMRK2: enables, IEA
- UPRT (uracil phosphoribosyltransferase homolog): enables, IBA

GO term: nicotinate riboside kinase activity
Catalysis of the reaction: N-ribosylnicotinate + ATP = ADP + 2 H+ + nicotinate mononucleotide.
Identifier: GO:0061769
Synonyms: nicotinic acid riboside kinase activity; ribosylnicotinate kinase activity; ribosylnicotinic acid kinase activity
Parent terms: is a kinase activity; is a phosphotransferase activity, alcohol group as acceptor
